Organism: Mus musculus
Source: singleCellBase
Tissue: Spinal cord

Markers, PMID 30846445 (1):
Alcam

Cell type: Phrenic motor column, Spinal cord
Papers: Single cell transcriptomics reveals spatial and temporal dynamics of gene expression in the developing Mouse spinal cord
